Organism: Mus musculus
Source: Alliance of Genome Resources disease annotations
Evidence codes: IEA electronic annotation

Associated genes (1):
- Timm22 (translocase of inner mitochondrial membrane 22): implicated via orthology, IEA based on TIMM22 (Hsa)

Disease: combined oxidative phosphorylation deficiency 43
A combined oxidative phosphorylation deficiency that has material basis in homozygous or compound heterozygous mutation in the TIMM22 gene on chromosome 17p13.3.
Identifier: DOID:0112116
Synonyms: COXPD43; TIMM22-RELATED DISORDER
Parent terms: is a autosomal recessive disease; is a combined oxidative phosphorylation deficiency
